# PGR (progesterone receptor) (part 8 of 14)

Organism: Homo sapiens
Source: GTRD 20.06
Method: at least one ChIP-seq meta-cluster of the factor in the promoter, -1000 to +100 bp from the transcription start site

Bound genes, continued:
ENSG00000277422, ENSG00000277427, ENSG00000277444, ENSG00000277447, ENSG00000277460, ENSG00000277466, ENSG00000277469, ENSG00000277479, ENSG00000277496, ENSG00000277498, ENSG00000277500, ENSG00000277502, ENSG00000277509, ENSG00000277511, ENSG00000277524, ENSG00000277542, ENSG00000277544, ENSG00000277553, ENSG00000277563, ENSG00000277572, ENSG00000277583, ENSG00000277598, ENSG00000277599, ENSG00000277602, ENSG00000277611,
ENSG00000277640, ENSG00000277653, ENSG00000277694, ENSG00000277718, ENSG00000277732, ENSG00000277748, ENSG00000277755, ENSG00000277764, ENSG00000277766, ENSG00000277782, ENSG00000277809, ENSG00000277830, ENSG00000277867, ENSG00000277878, ENSG00000277922, ENSG00000277941, ENSG00000277948, ENSG00000277957, ENSG00000277966, ENSG00000277967, ENSG00000277968, ENSG00000277971, ENSG00000277981, ENSG00000277986, ENSG00000277994,
ENSG00000278009, ENSG00000278013, ENSG00000278020, ENSG00000278041, ENSG00000278045, ENSG00000278050, ENSG00000278055, ENSG00000278077, ENSG00000278106, ENSG00000278130, ENSG00000278144, ENSG00000278180, ENSG00000278181, ENSG00000278193, ENSG00000278200, ENSG00000278205, ENSG00000278215, ENSG00000278217, ENSG00000278218, ENSG00000278234, ENSG00000278324, ENSG00000278330, ENSG00000278333, ENSG00000278334, ENSG00000278342,
ENSG00000278380, ENSG00000278382, ENSG00000278388, ENSG00000278400, ENSG00000278404, ENSG00000278408, ENSG00000278410, ENSG00000278419, ENSG00000278441, ENSG00000278451, ENSG00000278487, ENSG00000278513, ENSG00000278531, ENSG00000278580, ENSG00000278582, ENSG00000278592, ENSG00000278621, ENSG00000278638, ENSG00000278643, ENSG00000278650, ENSG00000278655, ENSG00000278665, ENSG00000278667, ENSG00000278678, ENSG00000278681,
ENSG00000278708, ENSG00000278736, ENSG00000278745, ENSG00000278773, ENSG00000278778, ENSG00000278822, ENSG00000278830, ENSG00000278842, ENSG00000278860, ENSG00000278861, ENSG00000278863, ENSG00000278872, ENSG00000278877, ENSG00000278883, ENSG00000278887, ENSG00000278891, ENSG00000278894, ENSG00000278896, ENSG00000278898, ENSG00000278901, ENSG00000278909, ENSG00000278912, ENSG00000278915, ENSG00000278918, ENSG00000278922,
ENSG00000278924, ENSG00000278929, ENSG00000278934, ENSG00000278938, ENSG00000278939, ENSG00000278941, ENSG00000278942, ENSG00000278945, ENSG00000278948, ENSG00000278949, ENSG00000278951, ENSG00000278952, ENSG00000278953, ENSG00000278954, ENSG00000278957, ENSG00000278958, ENSG00000278963, ENSG00000278964, ENSG00000278965, ENSG00000278966, ENSG00000278969, ENSG00000278973, ENSG00000278977, ENSG00000278982, ENSG00000278986,
ENSG00000278987, ENSG00000278991, ENSG00000278992, ENSG00000278993, ENSG00000278995, ENSG00000278997, ENSG00000278999, ENSG00000279001, ENSG00000279004, ENSG00000279005, ENSG00000279009, ENSG00000279010, ENSG00000279011, ENSG00000279014, ENSG00000279015, ENSG00000279021, ENSG00000279023, ENSG00000279029, ENSG00000279030, ENSG00000279035, ENSG00000279040, ENSG00000279041, ENSG00000279044, ENSG00000279045, ENSG00000279048,
ENSG00000279054, ENSG00000279056, ENSG00000279057, ENSG00000279061, ENSG00000279063, ENSG00000279065, ENSG00000279066, ENSG00000279067, ENSG00000279069, ENSG00000279071, ENSG00000279075, ENSG00000279076, ENSG00000279077, ENSG00000279083, ENSG00000279086, ENSG00000279090, ENSG00000279093, ENSG00000279106, ENSG00000279113, ENSG00000279114, ENSG00000279118, ENSG00000279119, ENSG00000279120, ENSG00000279121, ENSG00000279122,
ENSG00000279123, ENSG00000279128, ENSG00000279129, ENSG00000279133, ENSG00000279135, ENSG00000279136, ENSG00000279137, ENSG00000279140, ENSG00000279143, ENSG00000279144, ENSG00000279147, ENSG00000279148, ENSG00000279152, ENSG00000279153, ENSG00000279154, ENSG00000279156, ENSG00000279161, ENSG00000279162, ENSG00000279166, ENSG00000279172, ENSG00000279173, ENSG00000279174, ENSG00000279176, ENSG00000279181, ENSG00000279183,
ENSG00000279187, ENSG00000279193, ENSG00000279198, ENSG00000279199, ENSG00000279201, ENSG00000279204, ENSG00000279205, ENSG00000279209, ENSG00000279212, ENSG00000279220, ENSG00000279221, ENSG00000279222, ENSG00000279227, ENSG00000279231, ENSG00000279233, ENSG00000279235, ENSG00000279237, ENSG00000279238, ENSG00000279239, ENSG00000279243, ENSG00000279246, ENSG00000279248, ENSG00000279250, ENSG00000279251, ENSG00000279253,
ENSG00000279255, ENSG00000279256, ENSG00000279257, ENSG00000279259, ENSG00000279262, ENSG00000279264, ENSG00000279269, ENSG00000279273, ENSG00000279275, ENSG00000279277, ENSG00000279283, ENSG00000279284, ENSG00000279286, ENSG00000279289, ENSG00000279294, ENSG00000279296, ENSG00000279300, ENSG00000279302, ENSG00000279306, ENSG00000279310, ENSG00000279320, ENSG00000279322, ENSG00000279326, ENSG00000279329, ENSG00000279333,
ENSG00000279336, ENSG00000279339, ENSG00000279340, ENSG00000279347, ENSG00000279348, ENSG00000279349, ENSG00000279353, ENSG00000279354, ENSG00000279357, ENSG00000279360, ENSG00000279361, ENSG00000279362, ENSG00000279363, ENSG00000279365, ENSG00000279366, ENSG00000279368, ENSG00000279370, ENSG00000279372, ENSG00000279378, ENSG00000279382, ENSG00000279384, ENSG00000279388, ENSG00000279390, ENSG00000279393, ENSG00000279403,
ENSG00000279407, ENSG00000279409, ENSG00000279410, ENSG00000279412, ENSG00000279414, ENSG00000279422, ENSG00000279423, ENSG00000279428, ENSG00000279429, ENSG00000279430, ENSG00000279432, ENSG00000279433, ENSG00000279434, ENSG00000279438, ENSG00000279441, ENSG00000279443, ENSG00000279444, ENSG00000279446, ENSG00000279448, ENSG00000279450, ENSG00000279455, ENSG00000279459, ENSG00000279460, ENSG00000279469, ENSG00000279472,
ENSG00000279473, ENSG00000279478, ENSG00000279480, ENSG00000279482, ENSG00000279487, ENSG00000279489, ENSG00000279490, ENSG00000279491, ENSG00000279495, ENSG00000279497, ENSG00000279500, ENSG00000279504, ENSG00000279509, ENSG00000279510, ENSG00000279515, ENSG00000279520, ENSG00000279524, ENSG00000279526, ENSG00000279528, ENSG00000279536, ENSG00000279539, ENSG00000279546, ENSG00000279549, ENSG00000279550, ENSG00000279555,
ENSG00000279557, ENSG00000279572, ENSG00000279576, ENSG00000279579, ENSG00000279581, ENSG00000279583, ENSG00000279584, ENSG00000279586, ENSG00000279588, ENSG00000279591, ENSG00000279592, ENSG00000279595, ENSG00000279599, ENSG00000279601, ENSG00000279602, ENSG00000279604, ENSG00000279605, ENSG00000279609, ENSG00000279610, ENSG00000279613, ENSG00000279619, ENSG00000279620, ENSG00000279621, ENSG00000279628, ENSG00000279629,
ENSG00000279631, ENSG00000279638, ENSG00000279640, ENSG00000279641, ENSG00000279644, ENSG00000279650, ENSG00000279658, ENSG00000279660, ENSG00000279672, ENSG00000279673, ENSG00000279676, ENSG00000279679, ENSG00000279686, ENSG00000279689, ENSG00000279691, ENSG00000279692, ENSG00000279697, ENSG00000279699, ENSG00000279700, ENSG00000279701, ENSG00000279703, ENSG00000279704, ENSG00000279708, ENSG00000279711, ENSG00000279713,
ENSG00000279719, ENSG00000279724, ENSG00000279725, ENSG00000279730, ENSG00000279739, ENSG00000279741, ENSG00000279742, ENSG00000279744, ENSG00000279747, ENSG00000279748, ENSG00000279752, ENSG00000279753, ENSG00000279755, ENSG00000279756, ENSG00000279758, ENSG00000279759, ENSG00000279764, ENSG00000279766, ENSG00000279767, ENSG00000279768, ENSG00000279771, ENSG00000279777, ENSG00000279778, ENSG00000279781, ENSG00000279785,
ENSG00000279791, ENSG00000279792, ENSG00000279794, ENSG00000279796, ENSG00000279799, ENSG00000279803, ENSG00000279805, ENSG00000279806, ENSG00000279809, ENSG00000279811, ENSG00000279813, ENSG00000279815, ENSG00000279817, ENSG00000279818, ENSG00000279821, ENSG00000279827, ENSG00000279835, ENSG00000279836, ENSG00000279840, ENSG00000279841, ENSG00000279842, ENSG00000279845, ENSG00000279850, ENSG00000279859, ENSG00000279862,
ENSG00000279863, ENSG00000279865, ENSG00000279876, ENSG00000279877, ENSG00000279878, ENSG00000279879, ENSG00000279881, ENSG00000279883, ENSG00000279884, ENSG00000279886, ENSG00000279900, ENSG00000279901, ENSG00000279905, ENSG00000279906, ENSG00000279907, ENSG00000279908, ENSG00000279916, ENSG00000279917, ENSG00000279923, ENSG00000279925, ENSG00000279930, ENSG00000279931, ENSG00000279933, ENSG00000279936, ENSG00000279939,
ENSG00000279940, ENSG00000279945, ENSG00000279946, ENSG00000279956, ENSG00000279959, ENSG00000279963, ENSG00000279964, ENSG00000279970, ENSG00000279971, ENSG00000279976, ENSG00000279977, ENSG00000279979, ENSG00000279981, ENSG00000279982, ENSG00000279986, ENSG00000279988, ENSG00000279992, ENSG00000279993, ENSG00000280002, ENSG00000280003, ENSG00000280010, ENSG00000280020, ENSG00000280032, ENSG00000280033, ENSG00000280034,
ENSG00000280035, ENSG00000280040, ENSG00000280041, ENSG00000280042, ENSG00000280046, ENSG00000280053, ENSG00000280054, ENSG00000280060, ENSG00000280061, ENSG00000280063, ENSG00000280064, ENSG00000280069, ENSG00000280073, ENSG00000280082, ENSG00000280085, ENSG00000280087, ENSG00000280089, ENSG00000280097, ENSG00000280104, ENSG00000280109, ENSG00000280113, ENSG00000280115, ENSG00000280116, ENSG00000280117, ENSG00000280121,
ENSG00000280124, ENSG00000280129, ENSG00000280130, ENSG00000280132, ENSG00000280134, ENSG00000280135, ENSG00000280138, ENSG00000280139, ENSG00000280140, ENSG00000280143, ENSG00000280148, ENSG00000280149, ENSG00000280151, ENSG00000280152, ENSG00000280153, ENSG00000280154, ENSG00000280155, ENSG00000280158, ENSG00000280160, ENSG00000280161, ENSG00000280162, ENSG00000280163, ENSG00000280166, ENSG00000280168, ENSG00000280170,
ENSG00000280171, ENSG00000280176, ENSG00000280177, ENSG00000280178, ENSG00000280180, ENSG00000280181, ENSG00000280182, ENSG00000280183, ENSG00000280186, ENSG00000280187, ENSG00000280194, ENSG00000280196, ENSG00000280205, ENSG00000280211, ENSG00000280212, ENSG00000280216, ENSG00000280219, ENSG00000280220, ENSG00000280222, ENSG00000280225, ENSG00000280229, ENSG00000280231, ENSG00000280232, ENSG00000280233, ENSG00000280238,
ENSG00000280239, ENSG00000280240, ENSG00000280242, ENSG00000280247, ENSG00000280248, ENSG00000280254, ENSG00000280255, ENSG00000280257, ENSG00000280260, ENSG00000280262, ENSG00000280276, ENSG00000280277, ENSG00000280280, ENSG00000280281, ENSG00000280285, ENSG00000280287, ENSG00000280295, ENSG00000280298, ENSG00000280299, ENSG00000280300, ENSG00000280302, ENSG00000280303, ENSG00000280304, ENSG00000280310, ENSG00000280311,
ENSG00000280316, ENSG00000280319, ENSG00000280320, ENSG00000280321, ENSG00000280323, ENSG00000280326, ENSG00000280329, ENSG00000280331, ENSG00000280333, ENSG00000280335, ENSG00000280338, ENSG00000280340, ENSG00000280344, ENSG00000280351, ENSG00000280354, ENSG00000280357, ENSG00000280362, ENSG00000280363, ENSG00000280365, ENSG00000280367, ENSG00000280369, ENSG00000280371, ENSG00000280376, ENSG00000280387, ENSG00000280389,
ENSG00000280399, ENSG00000280400, ENSG00000280401, ENSG00000280405, ENSG00000280406, ENSG00000280407, ENSG00000280414, ENSG00000280415, ENSG00000280417, ENSG00000280419, ENSG00000280426, ENSG00000280429, ENSG00000280435, ENSG00000280440, ENSG00000280443, ENSG00000280444, ENSG00000280453, ENSG00000280454, ENSG00000280473, ENSG00000280485, ENSG00000280494, ENSG00000280530, ENSG00000280537, ENSG00000280560, ENSG00000280571,
ENSG00000280575, ENSG00000280603, ENSG00000280607, ENSG00000280649, ENSG00000280671, ENSG00000280675, ENSG00000280683, ENSG00000280717, ENSG00000280734, ENSG00000280744, ENSG00000280755, ENSG00000280778, ENSG00000280852, ENSG00000280890, ENSG00000280893, ENSG00000280904, ENSG00000280916, ENSG00000280987, ENSG00000280991, ENSG00000281010, ENSG00000281039, ENSG00000281126, ENSG00000281137, ENSG00000281162, ENSG00000281205,
ENSG00000281227, ENSG00000281269, ENSG00000281273, ENSG00000281295, ENSG00000281311, ENSG00000281325, ENSG00000281331, ENSG00000281348, ENSG00000281359, ENSG00000281446, ENSG00000281501, ENSG00000281548, ENSG00000281571, ENSG00000281584, ENSG00000281613, ENSG00000281620, ENSG00000281635, ENSG00000281641, ENSG00000281655, ENSG00000281676, ENSG00000281769, ENSG00000281781, ENSG00000281808, ENSG00000281825, ENSG00000281855,
ENSG00000281873, ENSG00000281880, ENSG00000281881, ENSG00000281883, ENSG00000281937, ENSG00000281969, ENSG00000281974, ENSG00000282034, ENSG00000282089, ENSG00000282097, ENSG00000282199, ENSG00000282206, ENSG00000282278, ENSG00000282381, ENSG00000282413, ENSG00000282501, ENSG00000282502, ENSG00000282527, ENSG00000282682, ENSG00000282718, ENSG00000282728, ENSG00000282732, ENSG00000282742, ENSG00000282827, ENSG00000282836,
ENSG00000282840, ENSG00000282852, ENSG00000282870, ENSG00000282879, ENSG00000282885, ENSG00000282897, ENSG00000282907, ENSG00000282912, ENSG00000282922, ENSG00000282940, ENSG00000282960, ENSG00000282968, ENSG00000282975, ENSG00000282988, ENSG00000282995, ENSG00000282996, ENSG00000283000, ENSG00000283005, ENSG00000283010, ENSG00000283016, ENSG00000283023, ENSG00000283040, ENSG00000283057, ENSG00000283064, ENSG00000283065,
ENSG00000283084, ENSG00000283108, ENSG00000283117, ENSG00000283123, ENSG00000283138, ENSG00000283142, ENSG00000283143, ENSG00000283149, ENSG00000283151, ENSG00000283155, ENSG00000283156, ENSG00000283162, ENSG00000283176, ENSG00000283179, ENSG00000283182, ENSG00000283187, ENSG00000283189, ENSG00000283196, ENSG00000283197, ENSG00000283198, ENSG00000283201, ENSG00000283208, ENSG00000283224, ENSG00000283229, ENSG00000283233,
ENSG00000283234, ENSG00000283245, ENSG00000283249, ENSG00000283251, ENSG00000283253, ENSG00000283256, ENSG00000283263, ENSG00000283269, ENSG00000283270, ENSG00000283277, ENSG00000283294, ENSG00000283299, ENSG00000283310, ENSG00000283312, ENSG00000283316, ENSG00000283321, ENSG00000283328, ENSG00000283332, ENSG00000283339, ENSG00000283352, ENSG00000283356, ENSG00000283366, ENSG00000283367, ENSG00000283368, ENSG00000283376,
ENSG00000283382, ENSG00000283390, ENSG00000283393, ENSG00000283396, ENSG00000283403, ENSG00000283408, ENSG00000283411, ENSG00000283421, ENSG00000283422, ENSG00000283430, ENSG00000283445, ENSG00000283451, ENSG00000283467, ENSG00000283479, ENSG00000283483, ENSG00000283485, ENSG00000283511, ENSG00000283512, ENSG00000283515, ENSG00000283519, ENSG00000283528, ENSG00000283529, ENSG00000283549, ENSG00000283553, ENSG00000283563,
ENSG00000283577, ENSG00000283580, ENSG00000283590, ENSG00000283602, ENSG00000283618, ENSG00000283619, ENSG00000283625, ENSG00000283627, ENSG00000283635, ENSG00000283663, ENSG00000283675, ENSG00000283686, ENTPD1, ENTPD1-AS1, ENTPD2, ENTPD3, ENTPD3-AS1, ENTPD4, ENTPD5, ENTPD6, ENTPD7, ENTPD8, ENTR1, ENTREP1, ENTREP2,
ENTREP3, ENY2, EOGT, EOLA1, EOLA1-DT, EOLA2, EOLA2-DT, EOMES, EP300, EP300-AS1, EP400, EP400P1, EPAS1, EPB41, EPB41L1, EPB41L2, EPB41L3, EPB41L4A, EPB41L4A-AS3, EPB41L4A-DT, EPB41L4B, EPB41L5, EPC1, EPC1-AS1, EPC2,
EPCAM, EPCIP, EPCIP-AS1, EPDR1, EPG5, EPGN, EPHA1, EPHA1-AS1, EPHA10, EPHA2, EPHA3, EPHA4, EPHA5, EPHA5-AS1, EPHA6, EPHA7, EPHA8, EPHB1, EPHB2, EPHB3, EPHB4, EPHB6, EPHX1, EPHX2, EPHX3,
EPIC1, EPIST, EPM2A, EPM2A-DT, EPM2AIP1, EPN1, EPN2, EPN3, EPO, EPOP, EPOR, EPPIN, EPPIN-WFDC6, EPPK1, EPRS1, EPS15, EPS15-AS1, EPS15L1, EPS8, EPS8L1, EPS8L2, EPS8L3, EPSTI1, EQTN, ERAL1,
ERAP1, ERAP2, ERAS, ERBB2, ERBB3, ERBB4, ERBIN, ERC1, ERC2, ERC2-IT1, ERCC1, ERCC2, ERCC3, ERCC4, ERCC5, ERCC6, ERCC6L, ERCC6L2, ERCC6L2-AS1, ERCC8, EREG, ERF, ERFE, ERFL, ERG,
ERG28, ERGIC1, ERGIC2, ERGIC3, ERH, ERI1, ERI2, ERI3, ERI3-IT1, ERICH1, ERICH3, ERICH4, ERICH5, ERICH6, ERICH6-AS1, ERICH6B, ERLEC1, ERLIN1, ERLIN2, ERLN, ERLNC1, ERMAP, ERMARD, ERMN, ERMP1,
ERN1, ERN2, ERO1A, ERO1B, ERP27, ERP29, ERP44, ERRFI1, ERV3-1, ERVFRD-1, ERVH48-1, ERVK3-1, ERVMER34-1, ERVV-2, ERVW-1, ESAM, ESAM-AS1, ESCO1, ESCO2, ESD, ESF1, ESM1, ESPL1, ESPN, ESPNL,
ESR1, ESR2, ESRG, ESRP1, ESRP2, ESRRA, ESRRB, ESRRG, ESS2, ESYT1, ESYT2, ESYT3, ETAA1, ETF1, ETFA, ETFB, ETFBKMT, ETFDH, ETFRF1, ETFRF1P1, ETHE1, ETNK1, ETNK1-DT, ETNK2, ETNPPL,
ETS1, ETS1-AS1, ETS2, ETV1, ETV2, ETV3, ETV4, ETV5, ETV5-AS1, ETV6, ETV7, EVA1A, EVA1A-AS, EVA1B, EVA1C, EVC, EVC2, EVI2A, EVI2B, EVI5, EVI5L, EVL, EVPL, EVPLL, EVX1,
EVX1-AS, EVX2, EWSAT1, EWSR1, EXD1, EXD2, EXD3, EXO1, EXO5, EXOC1, EXOC1L, EXOC2, EXOC3, EXOC3L1, EXOC3L2, EXOC3L4, EXOC4, EXOC5, EXOC5P1, EXOC6, EXOC6B, EXOC7, EXOC8, EXOG, EXOSC1,
EXOSC10, EXOSC2, EXOSC3, EXOSC4, EXOSC5, EXOSC6, EXOSC7, EXOSC8, EXOSC8P1, EXOSC9, EXPH5, EXT1, EXT2, EXTL1, EXTL2, EXTL3, EXTL3-AS1, EYA1, EYA2, EYA2-AS1, EYA3, EYA4, EYS, EZH1, EZH2,
EZHIP, EZR, EZR-AS1, F10, F11, F11-AS1, F11R, F12, F13A1, F2, F2R, F2RL1, F2RL2, F2RL3, F3, F5, F7, F8, FA2H, FAABTP, FAAH, FAAH2, FAAP100, FAAP20, FAAP24,
FABP3, FABP4, FABP5, FABP5P3, FABP6, FADD, FADS1, FADS2, FADS3, FADS6, FAF1, FAF1-AS1, FAF2, FAF2P1, FAH, FAHD1, FAHD2A, FAHD2B, FAIM, FAIM2, FALEC, FAM107A, FAM107B, FAM110A, FAM110B,
FAM110C, FAM111A, FAM111A-DT, FAM111B, FAM114A1, FAM114A2, FAM117A, FAM117B, FAM120A, FAM120AOS, FAM120B, FAM120C, FAM124A, FAM124B, FAM131A, FAM131B, FAM131B-AS2, FAM131C, FAM133A, FAM133B, FAM133EP, FAM133FP, FAM133GP, FAM135A, FAM135A-AS1,
FAM135B, FAM138B, FAM13A, FAM13B, FAM13C, FAM149A, FAM149B1, FAM149B1P1, FAM149DP, FAM151A, FAM151AP1, FAM151B, FAM151B-DT, FAM153A, FAM153CP, FAM156A, FAM157A, FAM157D, FAM161A, FAM161B, FAM162A, FAM163A, FAM163B, FAM167A, FAM167A-AS1,
FAM167B, FAM168A, FAM168B, FAM169A, FAM169BP, FAM171A1, FAM171A2, FAM171B, FAM174A, FAM174A-DT, FAM174B, FAM174C, FAM177B, FAM178B, FAM180A, FAM180B, FAM181A, FAM181A-AS1, FAM181B, FAM184A, FAM184B, FAM185A, FAM186A, FAM186B, FAM187A,
FAM193A, FAM193B, FAM194C, FAM199X, FAM204A, FAM209A, FAM209B, FAM20A, FAM20B, FAM20C, FAM216A, FAM217A, FAM217B, FAM218A, FAM219A, FAM219B, FAM21EP, FAM220A, FAM221A, FAM221B, FAM222A, FAM222A-AS1, FAM222B, FAM225A, FAM225B,
FAM227A, FAM227B, FAM228A, FAM228B, FAM229A, FAM229B, FAM230C, FAM234A, FAM234B, FAM237A, FAM240C, FAM241A, FAM241B, FAM242A, FAM242D, FAM24B, FAM25A, FAM25BP, FAM25EP, FAM30A, FAM32A, FAM3A, FAM3B, FAM3C, FAM3D,
FAM41C, FAM43A, FAM43B, FAM47A, FAM47B, FAM47C, FAM47E, FAM47E-STBD1, FAM50A, FAM50B, FAM53A, FAM53B, FAM53B-AS1, FAM66C, FAM76A, FAM76AP1, FAM76B, FAM78A, FAM78B, FAM81A, FAM81B, FAM86B1, FAM86B2, FAM86B3P, FAM86C1P,
FAM86C2P, FAM86DP, FAM86EP, FAM86FP, FAM86GP, FAM86HP, FAM86JP, FAM86KP, FAM86MP, FAM87A, FAM87B, FAM88B, FAM89A, FAM89B, FAM8A1, FAM90A1, FAM91A1, FAM99A, FAM99B, FAM9A, FAM9B, FAM9C, FAN1, FANCA, FANCB,
FANCD2, FANCD2OS, FANCD2P2, FANCE, FANCF, FANCG, FANCI, FANCL, FANCM, FANK1, FAP, FAR1, FAR2, FAR2-AS1, FAR2P2, FAR2P3, FARP1, FARP2, FARS2, FARS2-AS1, FARS2-AS2, FARSA, FARSA-AS1, FARSB, FAS,
FASLG, FASN, FASTK, FASTKD1, FASTKD2, FASTKD3, FASTKD4, FASTKD5, FAT1, FAT2, FAT3, FAT4, FAU, FAUP3, FAUP4, FAXC, FAXDC2, FBF1, FBH1, FBL, FBLIM1, FBLL1, FBLN1, FBLN2, FBLN5,
FBLN7, FBN1, FBN1-DT, FBN2, FBN3, FBP2P1, FBRS, FBRSL1, FBXL12, FBXL13, FBXL14, FBXL15, FBXL16, FBXL17, FBXL18, FBXL19, FBXL19-AS1, FBXL2, FBXL20, FBXL22, FBXL3, FBXL4, FBXL5, FBXL6, FBXL7,
FBXL8, FBXL9P, FBXO10, FBXO11, FBXO15, FBXO16, FBXO17, FBXO2, FBXO21, FBXO22, FBXO24, FBXO25, FBXO27, FBXO28, FBXO3, FBXO30, FBXO31, FBXO32, FBXO33, FBXO34, FBXO34-AS1, FBXO36, FBXO38, FBXO39, FBXO4,
FBXO40, FBXO41, FBXO42, FBXO43, FBXO44, FBXO45, FBXO46, FBXO47, FBXO48, FBXO5, FBXO6, FBXO7, FBXO8, FBXO9, FBXW10, FBXW10B, FBXW11, FBXW12, FBXW2, FBXW4, FBXW4P1, FBXW5, FBXW7, FBXW8, FBXW9,
FCAMR, FCAR, FCER1G, FCF1, FCGR2A, FCGR3A, FCGR3B, FCGRT, FCHO1, FCHO2, FCHSD1, FCHSD2, FCMR, FCN1, FCN2, FCRL1, FCRL3, FCRL4, FCRL5, FCRL6, FCRLA, FCRLB, FCSK, FDFT1, FDPS,
FDPSP3, FDPSP9, FDX1, FDX2, FDXACB1, FDXR, FECH, FEM1A, FEM1B, FEM1C, FEN1, FENDRR, FER, FER1L4, FER1L5, FER1L6-AS1, FER1L6-AS2, FERD3L, FERMT1, FERMT2, FERMT3, FERRY3, FES, FETUB, FEZ2,
FEZF1, FEZF1-AS1, FEZF2, FFAR1, FFAR2, FFAR4, FGB, FGD1, FGD2, FGD3, FGD4, FGD5, FGD5-AS1, FGD5P1, FGD6, FGF1, FGF10, FGF10-AS1, FGF11, FGF12, FGF12-AS1, FGF12-AS2, FGF12-AS3, FGF13, FGF13-AS1,
FGF14, FGF14-AS2, FGF14-IT1, FGF17, FGF18, FGF19, FGF2, FGF20, FGF21, FGF22, FGF5, FGF7, FGF8, FGF9, FGFBP2, FGFBP3, FGFBP3-AS1, FGFR1, FGFR1OP2, FGFR2, FGFR3, FGFR3P2, FGFR3P3, FGFR3P4, FGFR3P6,
FGFR4, FGFRL1, FGGY, FGL1, FGL2, FGR, FH, FHAD1, FHAD1-AS1, FHDC1, FHIP1A, FHIP1A-DT, FHIP1B, FHIP2A, FHIP2B, FHIT, FHL1, FHL1P1, FHL2, FHL3, FHOD1, FHOD3, FIBCD1, FIBIN, FIBP,
FICD, FIG4, FIGLA, FIGN, FIGNL1, FIGNL2, FIGNL2-DT, FILIP1, FILIP1L, FILNC1, FIP1L1, FIRRE, FIRRM, FIS1, FITM1, FITM2, FIZ1, FJX1, FKBP10, FKBP11, FKBP14, FKBP15, FKBP1A, FKBP1B, FKBP1C,
FKBP2, FKBP3, FKBP4, FKBP4P6, FKBP5, FKBP6, FKBP7, FKBP8, FKBP9, FKBP9P1, FKBPL, FKRP, FKTN, FKTN-AS1, FLACC1, FLAD1, FLCN, FLG-AS1, FLI1, FLII, FLJ12825, FLJ13224, FLJ30679, FLJ33534, FLJ38576,
FLJ42393, FLNA, FLNB, FLNB-AS1, FLNC, FLNC-AS1, FLOT1, FLOT2, FLRT1, FLRT2, FLRT2-AS1, FLRT3, FLT1, FLT1P1, FLT3, FLT3LG, FLT4, FLVCR1, FLVCR1-DT, FLVCR2, FLVCR2-AS1, FLYWCH1, FLYWCH1-AS1, FLYWCH1P1, FLYWCH2,
FMC1, FMC1-LUC7L2, FMN1, FMN2, FMNL1, FMNL1-AS1, FMNL2, FMNL3, FMO1, FMO4, FMO5, FMO6P, FMO9P, FMOD, FMR1, FMR1-AS1, FN1, FN3K, FN3KRP, FNBP1, FNBP1L, FNBP4, FNDC1, FNDC1-AS1, FNDC1-IT1,
FNDC10, FNDC11, FNDC3A, FNDC3B, FNDC4, FNDC5, FNDC8, FNIP1, FNIP2, FNTA, FNTB, FO393415.3, FO393419.2, FO704657.1, FOCAD, FOCAD-AS1, FOLH1, FOLR1, FOLR2, FOLR3, FOLR3P1, FOS, FOSB, FOSL1, FOSL2,
FOSL2-AS1, FOXA1, FOXA2, FOXA3, FOXB1, FOXB2, FOXC1, FOXC2, FOXD1, FOXD2, FOXD2-AS1, FOXD3, FOXD3-AS1, FOXD4, FOXF1, FOXF2, FOXF2-DT, FOXG1, FOXH1, FOXI1, FOXI2, FOXI3, FOXJ1, FOXJ2, FOXJ3,
FOXK1, FOXK2, FOXL1, FOXL2, FOXL2NB, FOXM1, FOXN1, FOXN2, FOXN3, FOXN3-AS1, FOXN3-AS2, FOXN4, FOXO1, FOXO1B, FOXO3, FOXO3B, FOXO4, FOXP1, FOXP2, FOXP3, FOXP4, FOXP4-AS1, FOXQ1, FOXR1, FOXRED1,
FOXRED2, FOXS1, FP325332.1, FP565171.1, FPGS, FPGT, FPGT-TNNI3K, FPR1, FRA10AC1, FRAS1, FRAT1, FRAT2, FREM1, FREM2, FREM3, FREY1, FRG1, FRG1-DT, FRG1BP, FRG1CP, FRG1FP, FRG1HP, FRG1JP, FRG2C, FRG2GP,
FRG2KP, FRK, FRMD1, FRMD3, FRMD3-AS1, FRMD4A, FRMD4B, FRMD5, FRMD6, FRMD6-AS1, FRMD7, FRMD8, FRMPD1, FRMPD2, FRMPD4, FRRS1, FRRS1L, FRS2, FRS3, FRY, FRYL, FRZB, FSAF1, FSBP, FSCN1,
FSCN2, FSCN3, FSD1, FSD1L, FSIP1, FSIP2, FST, FSTL1, FSTL3, FSTL4, FSTL5, FTCD, FTCD-AS1, FTCDNL1, FTH1, FTH1P10, FTH1P2, FTH1P29, FTH1P6, FTHL18P, FTL, FTLP10, FTLP18, FTLP19, FTLP20,
FTMT, FTO, FTOP1, FTSJ1, FTSJ3, FTX, FUBP1, FUBP3, FUCA1, FUCA2, FUNDC1, FUNDC2, FUOM, FURIN, FUS, FUT1, FUT2, FUT3, FUT4, FUT5, FUT6, FUT7, FUT8, FUT9, FUZ,
FXN, FXNP2, FXR1, FXR2, FXYD1, FXYD2, FXYD3, FXYD4, FXYD5, FXYD6, FXYD6-AS1, FXYD6-FXYD2, FXYD7, FYB1, FYB2, FYCO1, FYN, FYRD1, FYTTD1, FZD1, FZD10, FZD10-AS1, FZD2, FZD3, FZD4,
FZD4-DT, FZD5, FZD6, FZD7, FZD8, FZD9, FZR1, G0S2, G2E3, G2E3-AS1, G3BP1, G3BP2, G6PC3, G6PD, GAA, GAB1, GAB2, GAB3, GAB4, GABARAP, GABARAPL1, GABARAPL2, GABARAPL3, GABBR1, GABBR2,
GABPA, GABPB1, GABPB2, GABRA1, GABRA2, GABRA3, GABRA4, GABRA5, GABRA6, GABRB1, GABRB2, GABRB3, GABRD, GABRE, GABRG1, GABRG3, GABRG3-AS1, GABRP, GABRQ, GABRR2, GACAT1, GAD1, GAD2, GADD45A, GADD45B,
GADD45G, GADD45GIP1, GADL1, GAGE10, GAGE13, GAK, GAL, GAL3ST1, GAL3ST2, GAL3ST3, GAL3ST4, GALC, GALE, GALK1, GALK2, GALM, GALNS, GALNT1, GALNT10, GALNT11, GALNT12, GALNT13, GALNT13-AS1, GALNT14, GALNT15,
GALNT16, GALNT17, GALNT18, GALNT18-AS1, GALNT2, GALNT3, GALNT4, GALNT6, GALNT7, GALNT7-DT, GALNT8, GALNT9, GALNTL5, GALNTL6, GALR1, GALR2, GALR3, GALT, GAMT, GAN, GANAB, GANC, GAP43, GAPDH, GAPDHP16,
GAPDHP22, GAPDHP53, GAPDHP55, GAPDHS, GAPLINC, GAPVD1, GAR1, GAR1-DT, GAREM1, GAREM2, GARIN1B, GARIN2, GARIN5A, GARIN6, GARNL3, GARRE1, GARS1, GART, GAS1, GAS1RR, GAS2, GAS2L1, GAS2L2, GAS2L3, GAS5,
GAS6, GAS6-DT, GAS7, GAS8-AS1, GASK1A, GASK1B, GASK1B-AS1, GAST, GATA1, GATA2, GATA3, GATA3-AS1, GATA4, GATA5, GATA6, GATA6-AS1, GATAD1, GATAD2A, GATAD2B, GATB, GATC, GATD1, GATD1-DT, GATD3, GATM,
GBA1, GBA1LP, GBA2, GBE1, GBF1, GBGT1, GBP1, GBP2, GBP3, GBP4, GBP5, GBX1, GBX2, GBX2-AS1, GC, GCA, GCAT, GCAWKR, GCC1, GCC2, GCC2-AS1, GCDH, GCFC2, GCGR, GCH1,
GCHFR, GCK, GCKR, GCLC, GCLM, GCM1, GCM2, GCN1, GCNT1, GCNT2, GCNT2P1, GCNT3, GCOM1, GCSAM, GCSAML, GCSH, GCSHP2, GCSIR, GDA, GDAP1, GDAP1L1, GDAP2, GDE1, GDF10, GDF11,
GDF15, GDF2, GDF3, GDF5, GDF6, GDF7, GDF9, GDI1, GDI2, GDNF, GDPD1, GDPD2, GDPD3, GDPD4, GDPD5, GDPGP1, GEM, GEMIN2, GEMIN4, GEMIN5, GEMIN6, GEMIN7, GEMIN8, GEN1, GET1,
GET3, GET4, GFAP, GFER, GFI1, GFI1B, GFM1, GFM2, GFOD1, GFOD2, GFOD3P, GFPT1, GFPT2, GFRA1, GFRA2, GFRA3, GFRA4, GFUS, GFY, GGA1, GGA2, GGA3, GGACT, GGCT, GGCTP1,
GGCX, GGH, GGN, GGNBP2, GGPS1, GGT1, GGT5, GGT6, GGT7, GGTA1, GGTA2P, GGTLC1, GGTLC2, GH1, GH2, GHDC, GHET1, GHITM, GHR, GHRH, GHRHR, GHRL, GHRLOS, GHSR, GID4,
GID8, GIGYF1, GIGYF2, GIHCG, GIMAP1, GIMAP1-GIMAP5, GIMAP2, GIMAP3P, GIMAP5, GIMAP6, GIMAP7, GIN1, GINM1, GINS1, GINS2, GINS3, GINS4, GIPC1, GIPC2, GIPC3, GIPR, GIRGL, GIT1, GIT2, GJA1,
GJA3, GJA5, GJB2, GJB3, GJB4, GJB5, GJB6, GJB7, GJC1, GJC2, GJC3, GJD2, GJD2-DT, GJD3, GJD4-AS1, GJE1, GK, GK2, GK3, GK5, GKAP1, GLA, GLB1, GLB1L, GLB1L2,
GLB1L3, GLCCI1, GLCE, GLDC, GLDN, GLE1, GLG1, GLI1, GLI2, GLI3, GLI4, GLIDR, GLIPR1, GLIPR1L1, GLIPR1L2, GLIPR2, GLIS1, GLIS2, GLIS2-AS1, GLIS3, GLIS3-AS1, GLMN, GLMP, GLO1, GLOD4,
GLOD5, GLP1R, GLP2R, GLRA1, GLRA2, GLRA3, GLRB, GLRX, GLRX2, GLRX3, GLRX5, GLRX5P3, GLS, GLS2, GLT1D1, GLT8D1, GLT8D2, GLTC1, GLTP, GLTPD2, GLUD1, GLUD1P2, GLUD1P3, GLUL, GLULP1,
GLULP4, GLYATL1, GLYATL1-AS1, GLYATL3, GLYCTK, GLYR1, GM2A, GMCL1, GMCL2, GMDS, GMDS-DT, GMEB1, GMEB2, GMFB, GMFG, GMIP, GML, GMNC, GMNN, GMPPA, GMPPB, GMPR, GMPR2, GMPS, GMPSP1,
GNA11, GNA12, GNA13, GNA14, GNA14-AS1, GNA15, GNA15-DT, GNAI1, GNAI2, GNAI3, GNAL, GNAO1, GNAO1-DT, GNAQ, GNAS, GNAS-AS1, GNAT1, GNAT2, GNAZ, GNB1, GNB1-DT, GNB1L, GNB2, GNB3, GNB4,
GNB5, GNE, GNG10, GNG11, GNG12, GNG12-AS1, GNG13, GNG2, GNG3, GNG4, GNG5, GNG7, GNG8, GNGT1, GNGT2, GNL1, GNL2, GNL3, GNL3L, GNL3LP1, GNLY, GNMT, GNPAT, GNPDA1, GNPDA2,
GNPNAT1, GNPTAB, GNPTG, GNRH2, GNRHR2, GNS, GOLGA1, GOLGA2, GOLGA2P11, GOLGA2P5, GOLGA2P9, GOLGA3, GOLGA4, GOLGA4-AS1, GOLGA5, GOLGA6A, GOLGA6L2, GOLGA7, GOLGA7B, GOLGA7B-DT, GOLGA8A, GOLGA8B, GOLGB1, GOLIM4, GOLM1,
GOLM2, GOLPH3, GOLPH3L, GOLT1A, GOLT1B, GON4L, GON7, GOPC, GORAB, GORAB-AS1, GORASP1, GORASP2, GOSR1, GOSR2, GOT1, GOT1-DT, GOT1L1, GOT2, GOT2P3, GOT2P6, GP1BA, GP1BB, GP2, GP6, GP9,
GPA33, GPAA1, GPALPP1, GPAM, GPANK1, GPAT2P2, GPAT3, GPAT4, GPATCH1, GPATCH11, GPATCH2, GPATCH2L, GPATCH3, GPATCH4, GPATCH8, GPBAR1, GPBP1, GPBP1L1, GPC1, GPC1-AS1, GPC2, GPC3, GPC4, GPC5-AS1, GPC6,
GPCPD1, GPD1, GPD1L, GPD2, GPER1, GPHA2, GPHB5, GPHN, GPHRA, GPHRB, GPI, GPIHBP1, GPKOW, GPLD1, GPM6A, GPM6B, GPN1, GPN2, GPN3, GPNMB, GPR101, GPR107, GPR108, GPR12, GPR132,
GPR135, GPR137, GPR137B, GPR137C, GPR141, GPR143, GPR146, GPR148, GPR150, GPR153, GPR155, GPR156, GPR157, GPR158, GPR158-AS1, GPR15LG, GPR160, GPR161, GPR162, GPR166P, GPR17, GPR173, GPR176, GPR176-DT, GPR179,
GPR18, GPR180, GPR19, GPR199P, GPR20, GPR21, GPR22, GPR25, GPR26, GPR27, GPR3, GPR31, GPR33, GPR35, GPR37, GPR37L1, GPR39, GPR4, GPR45, GPR6, GPR62, GPR63, GPR68, GPR75, GPR75-ASB3
